Organism: Candida albicans SC5314
Source: Gene Ontology annotations
Aspect: molecular function
Evidence codes: IDA direct assay; IMP mutant phenotype; ISS sequence or structural similarity

Genes annotated directly (1):
- NGT1 (Ngt1p): enables, IMP PMID:17192409; IDA PMID:17192409; ISS PMID:19055746

GO term: N-acetylglucosamine transmembrane transporter activity
Enables the transfer of N-acetylglucosamine from one side of a membrane to the other. The D isomer of N-acetylglucosamine is a common structural unit of glycoproteins in plants, bacteria and animals; it is often the terminal sugar of an oligosaccharide group of a glycoprotein.
Identifier: GO:0015572
Synonyms: D-GlcNAc transmembrane transporter activity; N-acetyl-D-glucosamine transmembrane transporter activity; N-acetylchitosamine transmembrane transporter activity
Parent terms: is a carbohydrate derivative transmembrane transporter activity
